Organism: Homo sapiens
Source: Harmonizome dataset HMDB Metabolites of Enzymes
Set type: metabolite
Association: protein-metabolite associations by manual literature curation
Measurement: association by literature curation

Genes (34):
PNPLA4, APOA5, DGAT1, APOC3, PLB1, APOE, CES1, APOA4, APOB, MOGAT1, CD36, LIPC, CPT2, LPL, MOGAT3, MGLL, CEL, LIPE, MOGAT2, CPT1A, CPT1B, CETP, APOA1, P4HB, SLC27A1,
DGAT2, PNLIP, LIPG, PNLIPRP1, LIPA, PNLIPRP2, MTTP, PNPLA3, LIPF

Gene list: TG(22:5(4Z,7Z,10Z,13Z,16Z)/22:2(13Z,16Z)/18:3(9Z,12Z,15Z))
Link: http://www.hmdb.ca/metabolites/HMDB55070
